decreased autoantibody level
Mus musculus, Mouse Genome Informatics, Mammalian Phenotype annotations of single-gene genotypes

reduced level of antibodies to self-antigens present in the sera

Identifier: MP:0003726
Synonyms: reduced autoantibody level
Parent terms: is a autoimmune response
Child terms with annotated genes: decreased anti-insulin autoantibody level (3); decreased anti-nuclear antigen antibody level (2)

Genes whose perturbation gives this phenotype (5):
- Icos (inducible T cell co-stimulator): Icos<tm1Flv>/Icos<tm1Flv> PMID:18292537
- Ifng (interferon gamma): Ifng<tm1Ts>/Ifng<tm1Ts> PMID:9109438
- Coro1a (coronin, actin binding protein 1A): Coro1a<Lmb3-C57BL/6Scr>/Coro1a<Lmb3-C57BL/6Scr> PMID:17548658
- Mertk (MER proto-oncogene tyrosine kinase): Mertk<tm1Gkm>/Mertk<tm1Gkm> PMID:18490777
- Card19 (caspase recruitment domain family, member 19): Card19<tm1Rwen>/Card19<tm1Rwen> PMID:36961449

Further genes annotated to more specific terms (3):
- Tlr8 (toll-like receptor 8)
- Tlr7 (toll-like receptor 7)
- Cd19 (CD19 antigen)
